Organism: Candida albicans SC5314
Source: Gene Ontology annotations
Aspect: biological process
Evidence codes: IBA biological aspect of ancestor; IEA electronic annotation

Genes annotated directly (2):
- RAD1 (ssDNA endodeoxyribonuclease): involved in, IBA
- CAALFM_C106120CA (uncharacterized protein): acts upstream of or within, IEA

GO term: double-strand break repair via single-strand annealing, removal of nonhomologous ends
During DSBR via single-strand annealing, the removal of nonhomologous sequences at the broken 3' single-strand DNA end before DNA repair synthesis can occur.
Identifier: GO:0000736
Parent terms: is a removal of nonhomologous ends; part of double-strand break repair via single-strand annealing
